# respiratory system process

Organism: Homo sapiens
Source: Harmonizome dataset GO Biological Process Annotations
Set type: biological process
Association: gene-biological process associations from curated gene annotations
Measurement: association by literature curation

A system process carried out by the organs and tissues of the respiratory system. The respiratory system is an organ system responsible for respiratory gaseous exchange. (Gene Ontology, GO_0003016)

Genes (12):
ADH5 ECEL1 GAA HOXA5 JAG2 KDM6A NDN RAB3A STK40 TCF15 TNNC1 ZFAND5

Link: http://amigo.geneontology.org/amigo/term/GO:0003016
